PHF21A human tf ARCHS4 coexpression
Homo sapiens, Enrichr library ARCHS4 TFs Coexp

Set type: genes whose expression correlates most with the named gene across public RNA-seq samples
Resource: http://amp.pharm.mssm.edu/archs4

Genes (299):
R3HDM4, C5AR1, FCGR3A, HLA-C, SIGLEC14, ABCA7, TLR6, RIPOR2, PTPRC, C19orf81, ZDHHC11B, TMF1, MMP25, ARHGAP26, CYTH1, CLEC4D, FLOT2, PREX1, LILRA5, TBC1D14, ARHGAP27, NHSL2, SMAP2, MARK2, SIGLEC5,
AOAH, DOK3, ADAM8, RILPL1, HK3, ATG16L2, TMEM127, IQSEC1, PROK2, NCF2, DENND4B, AHSA2P, ADGRE3, ICAM3, IL17RA, LRRC25, TLR8, HES5, TMEM154, TTC3, CSK, PHF12, ADGRE2, FFAR2, SERPINA10,
IDO2, FPR1, AC093162.5, SSH2, RNF44, SRRM2, PTH1R, MPEG1, AKAP13, RBM33, MYO9B, NADK, STAT6, DOCK2, LFNG, GSK3A, ANKRD13D, SIGLEC10, KDM3A, SEMA4D, RAB11FIP3, SDCBPP1, PRKD2, KDM4B, ARAP1,
CYTH4, AGO4, ITGAL, MIB2, PPP1R9B, SOWAHC, GPSM3, P2RY13, LENG8, VNN2, KLF13, PLCB2, APOBEC3A, PPP1R18, PACSIN2, FRAT2, RASGRP4, MBD6, CCDC88B, OR52K3P, AC018755.18, AKNA, ADGRG3, ALOX5, PACS1,
FAM157A, MNDA, CXCR2, PLXNC1, FGR, CREBBP, LRP10, MCL1, RASSF2, NTRK2, PEX5, VASP, ZDHHC18, SH3BP2, KAT6A, HCLS1, LILRB2, RASGRP2, RP11-22B23.1, DENND3, SIRPB1, SPATA2L, NOD2, FPR2, CREB5,
CLEC12A, NTNG2, CFAP210, TREM1, HRK, EHBP1L1, PHC2, NLRC5, PILRA, THEMIS2, PBX2, MAP3K3, XPO6, LILRB3, AC007325.3, NBEAL2, GAB2, CTD-2207O23.3, S100A9, NIBAN1, MOB3A, SORL1, ARHGAP25, ITGAX, SLC12A6,
GIMAP8, CTSS, RNF149, ARHGAP45, SLC11A1, PHF2, HCG27, EP300, TYK2, SPATA13, VSIR, RP11-727A23.1, RASSF5, MXD1, DDX17, FYB1, MED25, ZNF467, SGO2, MX2, MEGF9, TLR4, GMIP, PSTPIP1, TRANK1,
FCGR3B, APBB1IP, GCA, RARA, LYN, CSF2RB, CYBC1, FCN1, FMNL1, ADGRE5, RP11-206L10.2, SETD1B, SUN2, FRAT1, MEFV, DPEP2, TBC1D10C, ZSCAN18, CPPED1, RPL23P2, RNF166, MSL1, NCF4, ARRB2, CFP,
HRH2, NFAM1, DOCK8, SLC12A9, ADCY7, NLRP12, PIK3CD, IGF2R, WAS, JAML, NCF1C, NCF1B, WDTC1, LCP1, FGD3, RP11-456J20.1, GLT1D1, MYO1F, CASP8, EVI5, AP5B1, RPL23AP24, TNFRSF10C, TFE3, C19orf38,
RP11-697H9.5, CEACAM3, CDC42SE1, LAX1, TLR2, MARF1, ABTB1, SPI1, CR1, PTAFR, HLA-E, IRX1, FCGR1BP, CD300LB, IL6R, ARHGAP9, CCR3, PPM1M, TXNIP, NR2F2, ARHGAP4, PRKCD, CLCN2, LRCH4, RP4-669L17.8,
AQP9, NCF1, DYSF, MYO5A, GNAI2, LILRA2, EVI2B, KDM6B, FBXO44, BAZ2A, RAB35, TRAF5, EVL, NLRC4, YPEL3, ARHGAP30, STAT5B, NFRKB, GRK2, WDR27, CLEC7A, AC023491.1, MLLT6, HLA-B, PTPRJ,
CSF3R, SECTM1, MTND4P13, LILRA6, LRRK2, SIRPB2, NLRP1, SAP25, BRD4, SEC14L1, HCK, ZNF276, EFHD2, BTN3A1, NAIP, LILRA1, CXCR1, TECPR2, WIPF1, CHST15, TLR1, BCL6, ARHGEF1, TAB1
